bladder disease
Xenopus laevis, Alliance of Genome Resources disease annotations

A urinary system disease that is located in the bladder.

Identifier: DOID:365
Synonyms: bladder diseases; urinary bladder disease; urinary bladder diseases
Parent terms: is a urinary system disease
Child terms with annotated genes: overactive bladder syndrome (10); congenital megabladder (2); neurogenic bladder (2); urinary schistosomiasis (4); bladder neck obstruction (1); cystitis (17); Urinary Bladder Neoplasm (241); cystinuria (3); vesicoureteral reflux (26)
Evidence codes: IEA electronic annotation

Associated genes (1):
- chrm3.L (cholinergic receptor, muscarinic 3 L homeolog): implicated via orthology, IEA based on CHRM3 (Hsa)

Further genes annotated to more specific terms (292):
xrcc1.L, axin1.L, mmp1.L, ephx1.S, dnmt1.S, cdk4.S, mtr.L, tp53.L, mmp2.S, ctsb.L, timp3.L, cd82.L, penk.L, ptgs2.L, wnt7b.L, ccng1.S, akt1.S, fgfr3.L, erbb2.L, erbb3.S, rb1.S, rela.L, fgfr2.L, cdc25a.S, nme2.S,
cyp19a1.L, akt1.L, apex1.S, mlh1.S, sod2.S, f2.L, dnmt1.L, fgf2.L, ccnd1.S, hspa1a.S, tnxb.S, erbb2.S, ralbp1.L, crp.2.L, mdm2.S, bcl2.S, vegfc.L, vcam1.L, serpine1.S, dapk1.S, serpine1.L, ctnnb1.S, ctnna1.L, fn1.L, socs1.L,
robo2.S, aurka.S, ezh2.L, gstp1.L, il1b.L, mtor.L, sparc.L, faslg.L, ctla4.S, smad10.S, pmf1.L, cdc25b.S, kdr.S, cyp1b1.L, tgfbr1.S, ca2.L, robo2.L, vegfa.L, ctsb.S, runx3.L, fgf1.L, ctnna1.S, tgfbr1.L, cd40lg.L, dusp1.S,
kdm5b.S, tp73.L, eef1e1.L, dusp1.L, kdm4a.S, birc5l.S, sox4.L, kiss1.S, cd40lg.S, vcam1.S, nme2.L, casp3.L, aurka.L, slc7a9.L, ube2i.L, agtr1.S, mthfr.S, areg.S, wnt7b.S, tp73.S, ccnd1.L, muc5ac.L, srsf9.L, kit.S, map2k4.L,
ca2.S, col6a3.S, slc11a1.L, xrcc1.S, tp63.L, rrm2.2.L, kdr.L, timp2.S, nrip1.S, tymp.L, igf1r.L, cdc25a.L, areg.L, tnxb.L, pten.S, hras.L, mki67.L, fhit.S, cd82.S, rhoa.L, cd44.S, hmbs.L, cdc25b.L, casp9.S, comt.L,
tlr2.L, crp.2.S, adrb2.L, ngf.S, gstm1.S, comt.2.S, rassf1.S, cdh1.S, slc7a9.S, jup.S, jup.L, pms2.L, pax2.S, ercc2.L, stat6.S, nrip1.L, vegfd.L, kdm5b.L, ifng.L, tbx18.L, egfr.S, fhit.L, dstyk.L, fas.S, birc5.L,
vegfa.S, plk1.L, myc.L, agtr1.L, amacr.L, top2a.L, fgf2.S, adrb2.S, timp3.S, socs1.S, cdk1.L, cd44.L, cdh1.L, crp.L, tlr2.S, msh6.L, hspa1a.L, cav1.L, muc5ac.S, ccne1.L, cdh13.L, pax2.L, rassf1.L, cdk1.S, pten.L,
rhoa.2.S, nos3.L, ephx1.L, sult1a1.S, ctla4.L, bmp4.L, birc5l.L, fanca.L, tp53.S, il1b.S, ezh2.S, brca1.L, crp.4.L, cd9.S, erbb4.S, mmp9.S, plk1.S, e2f1.S, chek2.L, xdh.S, ccne1.S, vegfc.S, mmp9.2.L, myocd.L, rhoa.S,
ctnnb1.L, col6a3.L, slc3a1.L, mmp1.S, kdm6a.L, ifng.S, penk.S, mre11.L, kdm4b.L, smad4.L, smad10.L, runx3.S, prkca.S, myocd.S, rrm2.L, bax.S, erbb3.L, cyp1a1.S, thbs1.S, prkca.L, tp63.S, fgfr2.S, timp2.L, wif1.L, fgf1.S,
cbx7.L, rela.S, apex1.L, sox4.S, birc5.S, xdh.L, ngf.L, srsf9.S, cdkn2b.S, agtr2.L, casp3.2.S, bmp4.S, kdm4a.L, sod2.L, dstyk.S, sparc.S, trim29.L, fgfr3.S, bax.L, thbs1.L, mki67.S, cdkn2b.L, cyp1b1.S, dapk1.L, kit.L,
mmp13.S, erbb4.L, e2f1.L, tert.L, ralbp1.S, cyp1a1.L, krasl.S, stat6.L, mgmt.S, csf1.S, mthfr.L, cav1.S, f2.S, gstt1.L, bcl2.L, igf1r.S, casp3.2.L, trim29.S, smad4.S, tbx18.S, axin1.S, havcr1.L, fn1.S, faslg.S, mgmt.L,
krasl.L, map2k4.S, esr2.L, mdm2.L, ube2i.S, ccng1.L, muc2.L, cdh13.S, ptgs2.S, mmp9.2.S, wif1.S, kdm6a.S, myc.S, cbx7.S, comt.S, egfr.L, msh2.L
